Organism: Homo sapiens
Source: Probes & Drugs

Targets (7):
- ALDH1A1 (aldehyde dehydrogenase 1 family member A1): biochemical pActivity 6.15
- FFP: biochemical pActivity 4.2
- MAPT (microtubule associated protein tau): biochemical pActivity 4.5
- NLRP1 (NLR family pyrin domain containing 1): biochemical pActivity 4.46
- PKM (pyruvate kinase M1/2): biochemical pActivity 5.2
- RORC (RAR related orphan receptor C): biochemical pActivity 6.0
- TGR: biochemical pActivity 4.9

Compound: PD232306
